# USH1G

Organism: Homo sapiens
Source: Harmonizome dataset Pathway Commons Protein-Protein Interactions
Set type: interacting protein
Association: protein-protein associations from low-throughput or high-throughput protein-protein interaction data
Measurement: association by data aggregation

Usher syndrome 1G (autosomal recessive). This gene encodes a protein that contains three ankyrin domains, a class I PDZ-binding motif and a sterile alpha motif. The encoded protein interacts with harmonin, which is associated with Usher syndrome type 1C. This protein plays a role in the development and maintenance of the auditory and visual systems and functions in the cohesion of hair bundles formed by inner ear sensory cells. Mutations in this gene are associated with Usher syndrome type 1G (USH1G). Alternative splicing results in multiple transcript variants. [provided by RefSeq, Sep 2013] (NCBI Entrez Gene Database, 124590)

Genes (1):
USH1C

Link: http://www.ncbi.nlm.nih.gov/gene/124590
